Organism: Mus musculus
Source: miEAA, GO Annotations indirect mature

microRNAs (3):
mmu-miR-34b-5p, mmu-miR-758-3p, mmu-miR-223-3p

microRNA set: negative regulation of short-term neuronal synaptic plasticity (GO:0048174)
